Organism: Macaca mulatta
Source: Gene Ontology annotations
Aspect: biological process
Further genes annotated only to more specific terms: 451
Evidence codes: IEA electronic annotation

Genes annotated directly: involved in, IEA (8):
ADK, B4GALNT1, B4GALNT2, B4GALT5, B4GALT6, GFPT1, GFPT2, HAS3

GO term: carbohydrate derivative biosynthetic process
The chemical reactions and pathways resulting in the formation of carbohydrate derivative.
Identifier: GO:1901137
Synonyms: carbohydrate derivative anabolism; carbohydrate derivative biosynthesis; carbohydrate derivative formation; carbohydrate derivative synthesis
Parent terms: is a biosynthetic process; is a carbohydrate derivative metabolic process
Child terms with annotated genes: aminoglycan biosynthetic process (25); dolichol-linked oligosaccharide biosynthetic process (19); glycoprotein biosynthetic process (240); nucleotide-sugar biosynthetic process (26); glycolipid biosynthetic process (64); glyceraldehyde-3-phosphate biosynthetic process (3); glycerol-3-phosphate biosynthetic process (6); amino sugar biosynthetic process (12); deoxyribose phosphate biosynthetic process (16); ribose phosphate biosynthetic process (111); Lewis x epitope biosynthetic process (1); D-xylulose 5-phosphate biosynthetic process (1); glycosyl compound biosynthetic process (18)
